Relations of Homo sapiens CLDN2 in MSigDB transcription factor motif sets, through Pathway Commons

CLDN2 has its expression controlled by CEBPA; CRX; FOXA1; FOXF2; FOXM1; FOXO1; GATA1; HSF1; HSF2; PAX2; REPIN1; STAT5A; TEAD1.